Transcription factor: NKX6-3 (NK6 homeobox 3)
Species: Homo sapiens
Database: ChEA3 tissue library, endocrine glands
Content: genes co-expressed with the factor in samples of this tissue

Co-expressed genes (300):
SBK2, OR1N1, RP11-496I2.4, MED15P3, RPL5P31, RP11-167N4.5, OR4C49P, GJA8, RP13-539F13.2, DNM1P24, AC009947.5, RP11-583F24.5, OR4F6, TUBA3GP, CTD-3187F8.7, GOT2P5, PASD1, RP11-142I2.1, ARL5AP2, OR7H2P, MCHR1, HMGN2P16, RPL17P45, RAC1P6, CYCSP53,
DNM1P50, AC011513.3, IGLVIV-64, DPPA3P1, MTCO3P20, RP11-349A22.2, TMEM225, PRAMENP, KHDC1L, NEUROD6, OR5BC1P, MMD2, CTD-2008P7.7, NHERF4, RPL26P3, RP11-341B24.3, SUMO2P2, AC007204.3, C18orf63, RP11-427G18.1, OR5M2P, AC066692.3, NFU1P1, AP000403.3, KRTAP5-3,
FUCA1P1, CLUHP8, AMYP1, RP4-614C10.4, OR6C66P, CPNE6, ACOD1, CTB-31N19.2, RP11-615I2.3, RP11-424E7.6, PRAMEF13, RP11-78E6.1, OR5H15, RP11-260A9.1, LRRC74A, IGHV3-75, OR10J1, IGLV3-12, OR7E110P, ICE2P2, NBPF13P, RPL7AP25, KRT18P45, IRX4, OR13C1P,
RP11-697E2.9, EQTN, LCN1, AC090505.5, HNRNPA1P19, MED15P5, DNM1P32, RP11-321E2.9, FAM170A, RPS23P2, RP11-321E2.8, RP11-640M9.4, USP17L18, RP11-430K21.2, OR4A6P, OR52Y1P, OR51A1P, RP11-321E2.7, MTCO2P20, MIPEPP2, AC144838.2, ZDHHC20P1, RP5-1119A7.11, RP11-536C10.20, TRGV8,
OR7E8P, RP11-515C16.1, IGKV1OR9-2, HNRNPKP1, RP11-402P6.13, RPS26P43, HNRNPA1P60, USP17L3, SYCE3, ARL6IP1P1, POU4F2, CYP26C1, LCN8, EN1, RP11-545G3.2, GUCA1A, CH17-164J11.1, NPM1P11, IGKV1OR2-1, RP11-14J16.1, AC064853.3, NOBOX, OR1H1P, AC073135.4, AL121578.7,
PRAMEF14, BTNL3, FAM86LP, GPR179, RP11-810P12.1, OR10J3, CTC-559E9.12, IGLV4-3, RP11-479F13.1, DMRTC1, IGKV1D-33, IL17REL, MARK2P9, B3GAT3P1, KHSRPP1, FADS2B, RPL29P30, GAPDHP47, TBC1D3P3, USP17L1, MYO5BP1, ATP5MC1P8, WIZP1, RP13-254B10.1, C8A,
ADAMTS8, COX6CP16, RP11-119H12.3, SLC25A6P3, RP11-428J1.2, RP11-388M20.7, RPL36AP45, OR13D3P, CTD-2266L18.1, THAP12P4, CCNB2P1, HMGB3P21, CTB-167G5.3, SCDP1, TREML3P, IGLL1, IGKV1OR10-1, FAM197Y7, ALG1L13P, AC004893.10, RP11-686G8.1, C5orf58, KCNK16, MRGPRX3, SPHKAP,
USP17L15, USP17L17, IGLL3P, OR6C74, APOC4-APOC2, KRT17P5, C9orf50, RP11-551L14.7, UBQLNL, CCL4L2, HNRNPA1P57, SLC4A1APP1, RP11-411B10.4, RP11-401E5.2, CREB3L3, PMS2P6, NEFHP1, OR13D1, DUX4L18, TMEM132C, NODAL, OLIG3, ZSWIM3, PROKR1, GPRC5D,
RP11-529J17.3, SPDYE7P, CCL25, RPL6P12, RP11-411B10.5, DPPA3P2, FNDC8, AANAT, SPATA31F3, RP11-1099M24.8, RXFP3, KRT73, HPX, AC130360.7, RP11-490K7.4, VSIG10L, KLK8, HLA-DRB6, RP11-153M7.1, CLCN1, PHB1P20, RP11-295P22.2, UBE2L4, DMRTA2, WBP1LP2,
CT476828.20, PPIAL4F, DUX4L26, RP11-17M15.2, ACR, CDC27P1, DNAH8, SAMM50P1, RP11-33A14.3, CH17-53B9.2, SRMP2, PCDHGA4, CPA1, GRK6P1, CHRNB2, RP11-315D13.1, RP11-536P16.5, FAM166AP7, FAM197Y8, AGXT2, USP41P, NR2E3, CPNE9, CTAGE11P, RUFY4,
HMGB3P20, CIMIP5, KRTAP5-4, ELOCP31, KCNH1, CT476828.21, CT476828.5, SCN5A, RP11-154P18.2, PM20D1, XXBAC-BPG111L9.8, SLC13A2, TMEM187, ABC13-47488600E17.1, KRTAP10-11, RP11-111F5.2, PRICKLE3, ZNF812P, CCKBR, LLNLR-304A6.2, KRT17P7, RPS5P7, RP11-402P6.12, CCDC74A, RP11-62G11.1,
RASSF10, PPIAP19, CA7, PDZD9, CNTN2, KIF25, TECTB, NUTM2F, FUT3, NBPF17P, NBEAP3, MICOS10P3, UNC119, PSG10P, GLYCTK, ZNF33BP1, DUX4L17, THAP10, AF277315.13, HMGB1P46, RP11-552F3.12, SLC47A1P1, DUSP13B, RP11-727A23.1, OVCH2
